Relations of Homo sapiens KCNA3 in curated interaction databases, through Pathway Commons

KCNA3 interacts with BAX (IntAct/DIP/BioGRID/HPRD) [PMID 18818304, 20114030]; CAV1 (BioGRID) [PMID 18218624, 26931497, 34196606]; CD3D (BioGRID) [PMID 12604782]; CTTN (BioGRID) [PMID 25739456]; DDX39A (BioGRID) [PMID 32393512]; DEFB4A (BioGRID) [PMID 25944908]; DEFB4B (BioGRID) [PMID 25944908]; DLG1 (IntAct/BioGRID/HPRD) [PMID 7477295, 9341123]; DLG4 (BioGRID/HPRD) [PMID 12435606, 17854350, 21726550]; DOLK (IntAct/BioGRID) [PMID 26871637, 32296183]; E2F1 (BIND) [PMID 12629508]; FYN (BioGRID) [PMID 32597830]; GRB10 (BioGRID) [PMID 19166614]; HCLS1 (BioGRID) [PMID 25739456]; IL16 (HPRD) [PMID 10479680]; KCNA1 (IntAct/BioGRID) [PMID 10428084, 32296183]; KCNA2 (BioGRID/HPRD) [PMID 10428084, 12944270, 33961781]; KCNA4 (BioGRID) [PMID 10428084]; KCNA5 (IntAct/BioGRID) [PMID 18218624, 28514442, 33961781]; KCNA6 (IntAct/BioGRID) [PMID 26186194, 28514442, 33961781]; KCNAB2 (BioGRID) [PMID 35091471]; KCNE4 (BioGRID) [PMID 27802162]; NEDD4L (BioGRID) [PMID 27146988]; NTRK2 (BioGRID) [PMID 19166614]; SEC24B (BioGRID) [PMID 27802162].
KCNA3 interacts with SHC3 (BioGRID) [PMID 19166614]; TFRC (BioGRID) [PMID 18218624]; UBTF (BioGRID) [PMID 25829491].